facial nerve formation
Danio rerio, Gene Ontology annotations

The process that gives rise to the facial nerve. This process pertains to the initial formation of a structure from unspecified parts. This sensory and motor nerve supplies the muscles of facial expression and the expression and taste at the anterior two-thirds of the tongue. The principal branches are the superficial ophthalmic, buccal, palatine and hyomandibular. The main trunk synapses within pterygopalatine ganglion in the parotid gland and this ganglion then gives of nerve branches which supply the lacrimal gland and the mucous secreting glands of the nasal and oral cavities.

Identifier: GO:0021611
Parent terms: is a cranial nerve formation; part of facial nerve morphogenesis
Aspect: biological process
Evidence codes: IMP mutant phenotype

Genes annotated directly (1):
- mdga2a (MAM domain containing glycosylphosphatidylinositol anchor 2a): acts upstream of or within, IMP PMID:25572423
